PTK6 Down-Regulation
Rattus norvegicus, Reactome, Enrichment Map gene sets

Identifier: 10186723
Note: members projected from human orthologs

Genes (3):
Ptk6, Ptpn1, Srms
